# large conductance calcium-activated potassium channel activity

Organism: Homo sapiens
Source: Harmonizome dataset GO Molecular Function Annotations 2015
Set type: molecular function

Catalysis of the transmembrane transfer of potassium by a channel with a unit conductance of 100 to 220 picoSiemens that opens in response to stimulus by concerted actions of internal calcium ions and membrane potential. Large conductance calcium-activated potassium channels are less sensitive to calcium than are small or intermediate conductance calcium-activated potassium channels. Transport by a channel involves catalysis of facilitated diffusion of a solute (by an energy-independent process) involving passage through a transmembrane aqueous pore or channel, without evidence for a carrier-mediated mechanism. (Gene Ontology, GO_0060072)

Genes (2):
KCNMA1 KCNU1

Link: http://amigo.geneontology.org/amigo/term/GO:0060072
